GO term: apelin receptor signaling pathway
Species: Macaca mulatta
Database: Gene Ontology annotations
Description: A G protein-coupled receptor signaling pathway initiated by apelin binding to its receptor on the surface of a target cell, and ending with the regulation of a downstream cellular process.
Identifier: GO:0060183
Synonyms: apelin receptor signalling pathway
Parent terms: is a G protein-coupled receptor signaling pathway
Aspect: biological process
Evidence codes: IEA electronic annotation; ISS sequence or structural similarity

Genes annotated directly (2):
- APELA (apelin receptor early endogenous ligand): involved in, IEA
- APLNR (apelin receptor): involved in, IEA; ISS
